Organism: Rattus norvegicus
Source: Gene Ontology annotations
Aspect: molecular function
Evidence codes: IEA electronic annotation; ISO sequence orthology

Genes annotated directly (3):
- Abhd5 (abhydrolase domain containing 5, lysophosphatidic acid acyltransferase): enables, IEA; ISO
- Apoa5 (apolipoprotein A5): enables, ISO
- Fabp4 (fatty acid binding protein 4): enables, ISO

Further genes annotated to more specific terms (25):
- Fyn (FYN proto-oncogene, Src family tyrosine kinase)
- Ccl12 (C-C motif chemokine ligand 12)
- Arf1 (ARF GTPase 1)
- Btk (Bruton tyrosine kinase)
- Gpihbp1 (glycosylphosphatidylinositol anchored high density lipoprotein binding protein 1)
- Casp3 (caspase 3)
- Gnb1 (G protein subunit beta 1)
- Arl1 (ARF like GTPase 1)
- Pdgfrb (platelet derived growth factor receptor beta)
- Stx4 (syntaxin 4)
- Pdgfra (platelet derived growth factor receptor alpha)
- Gm2a
- Dlc1 (DLC1 Rho GTPase activating protein)
- Ccl3 (C-C motif chemokine ligand 3)
- Src (SRC proto-oncogene, non-receptor tyrosine kinase)
- Apoc2 (apolipoprotein C2)
- Lck (LCK proto-oncogene, Src family tyrosine kinase)
- Hras (HRas proto-oncogene, GTPase)
- Pdpk1 (3-phosphoinositide dependent protein kinase-1)
- Nsmaf (neutral sphingomyelinase activation associated factor)
- Ccl5 (C-C motif chemokine ligand 5)
- Arhgap6 (Rho GTPase activating protein 6)
- Plaa (phospholipase A2, activating protein)
- Arf4 (ARF GTPase 4)
- Apoh (apolipoprotein H)

GO term: lipase activator activity
Binds to and increases the activity of a lipase, an enzyme that catalyzes of the hydrolysis of a lipid.
Identifier: GO:0060229
Parent terms: is a enzyme activator activity
Child terms with annotated genes: phospholipase activator activity (21); sphingomyelin phosphodiesterase activator activity (2); lipoprotein lipase activator activity (4)
